Organism: Aspergillus nidulans FGSC A4
Source: Gene Ontology annotations
Aspect: cellular component
Evidence codes: IEA electronic annotation

Genes annotated directly: part of, IEA (5):
- ANIA_04706
- ANIA_08862
- csmA
- csmB (protein csmB)
- myoA

Further genes annotated to more specific terms (2):
ANIA_00267, ANIA_06732

GO term: myosin complex
A protein complex, formed of one or more myosin heavy chains plus associated light chains and other proteins, that functions as a molecular motor; uses the energy of ATP hydrolysis to move actin filaments or to move vesicles or other cargo on fixed actin filaments; has magnesium-ATPase activity and binds actin. Myosin classes are distinguished based on sequence features of the motor, or head, domain, but also have distinct tail regions that are believed to bind specific cargoes.
Identifier: GO:0016459
Parent terms: is a protein-containing complex; part of actin cytoskeleton
Child terms with annotated genes: myosin II complex (3); unconventional myosin complex (1)
